Gene list: HP_ABNORMALITY_OF_PRENATAL_DEVELOPMENT_OR_BIRTH
Species: Homo sapiens
Database: MSigDB 2026.2.Hs, Human Phenotype Ontology
Description: Abnormality of prenatal development or birth. An abnormality of the fetus or the birth of the fetus, excluding structural abnormalities. [https://orcid.org/0000-0002-0736-9199]
Exact source: HP:0001197

Members (1109):
SERPINH1, SHPK, ERCC3, MAU2, AVPR2, MADD, ALOXE3, GJA1, TSR2, USP7, KIF7, ABCA3, NDUFS2, SLC38A3, HACD1, TPRKB, PIGS, GATC, VAC14, INVS, NDUFAF3, CEP55, DALRD3, GPC6, PAX7,
MRAS, INTS11, NECAP1, RPL15, MT-ND2, KIF14, TMEM270, TRAF7, ASCL1, CYFIP2, COX15, SPTA1, PI4KA, NDUFA1, NDUFB10, CHASERR, WT1, ALOX12B, ECE1, SGSM3, COX11, PADI6, PTPMT1, ELN, SLC13A5,
CLCNKA, YWHAZ, ORC1, YRDC, NOTCH3, RPS17, ZMPSTE24, GAA, DYNC2H1, LGI4, POLR2A, FGF12, ATP6V0A2, JKAMP, PTCH1, GPC3, SIN3A, DCLRE1B, ADCY6, DLL4, ALPL, PEX13, WDR4, GATA6, CHEK2,
OFD1, RPL31, TRIM37, SEMA3C, DHCR7, EMC10, FANCC, METTL27, DNM1, ARSB, TNNC2, CCDC47, PAN2, KMT2D, KCNJ6, ATP1A2, GATB, WWOX, VARS1, SPINK5, FBLN5, MT-ND1, PIGN, GGPS1, UROD,
FLT1, COX14, RAC1, ASH1L, BMPER, SCN4A, SLC12A1, TLK2, SKIC2, ZBTB18, OSGEP, COL11A2, SLC18A3, CHMP2B, DYNC2I2, XRCC2, LTBP4, ITGA7, SYNGAP1, AMMECR1, LMNA, PHIP, TSEN54, STOX1, UQCC2,
TNXB, COL5A2, FARSA, EP300, ITGA2, PLAGL1, MEI1, TXNDC15, HCN1, BUB1B, ZSWIM6, KCNB1, DNM2, ESCO2, CHRM3, PEX2, COL25A1, ALDH1A2, ITGA2B, NLRP7, NDUFS4, C1QBP, EFNB1, TRIP4, CRIPTO,
RAG2, DHPS, LZTR1, UBA1, ADAMTSL2, ATP6V1B2, MED12, UROS, SIX3, VPS37D, GABRA2, F13A1, SEC24D, TGM1, BCL11A, SEC24C, FANCA, MSX1, PTPN23, MRPS22, RNU5B-1, UBAP2L, FKBP6, COL6A3, YWHAE,
NFASC, XPO1, AGT, F7, ALX4, FIG4, NDUFB9, SOX9, SPINT2, JMJD1C, WDR35, PWRN1, TBC1D32, PEX11B, ARPC5, MCM4, KDM3B, RAD51C, FANCE, EOGT, GPC4, ASXL3, SPTBN1, HPS6, PLPBP,
KIF21A, FOXH1, MAX, GLE1, SATB1, ZRSR2, NUP107, RREB1, ALG14, PIK3CA, TTC7A, B4GALT1, THSD1, IGF1, RMRP, GABRB2, TMCO1, DPM2, TARS1, PAK2, PLAA, SNUPN, MYPN, TPI1, AIMP1,
IFIH1, RHD, FEM1B, FARSB, PPP1CB, WSB2, WBP4, PTBP1, CPLX1, PPM1B, PRRX1, MEG3, MYH7, ERCC4, GOSR2, CACNA1C, EBF3, TP53, BORCS5, WNT3, ATN1, SCARF2, PIGL, DLL1, ACTL6B,
GDNF, FGF8, RPS10, TBCD, USP9X, CLCNKB, LDHA, RAD51, GRIN2D, CDAN1, TAOK1, AGGF1, RPL9, BUB1, RAP1B, SFTPC, TCTN1, AK2, SERPINE1, COQ7, SNRPN, CLXN, RPS20, KCNA2, GTF2E2,
ITGB3, FOXE1, CFL2, DZIP1L, POLR3A, ACTA1, PGBD5, MAP3K7, CEP57, SHOC2, MAGEL2, SYNE1, MTHFR, NUP188, ZFX, BCL10, RAB34, LGI1, MTHFS, SULT2B1, FDXR, TMEM237, DPAGT1, RNF2, RBM10,
NDUFB11, TIMMDC1, MKRN3, CNTNAP1, DLK1, FOXF1, PNPO, RPGRIP1L, MOGS, LRRC7, TRAPPC12, TCTN2, CLCN3, FANCI, NCF1, GTF2H5, ACE, PRUNE1, CRTAP, BRAF, CNKSR2, VAMP1, CLIP2, TAPT1, RNF31,
COL1A1, PEX5, SUFU, CTCF, RERE, FGFR1, FRAS1, FGFR3, HYLS1, TUBA4A, ADAMTS2, MYO9A, UBE2T, DMRT2, FANCL, MTMR14, SLC27A4, WASHC5, PAX2, ADARB1, NEXN, DHDDS, KCNC2, GFPT1, IL1RN,
KDM6A, TBCK, COMT, TPM2, HBB, CSGALNACT1, RMND1, ARSL, UFD1, ERBB3, IRF6, LHX1, PEX6, DMPK, HLCS, IFT80, TGIF1, CD96, B9D2, SLC35A2, VCP, REN, OTULIN, RPL10, CCDC22,
TSEN2, EXOSC9, NSD1, SQSTM1, TP63, ALG9, TRPV6, FGFRL1, GTF2IRD1, HBA1, NDUFS1, ABCC6, HS2ST1, H19, CFI, SLC9A3, CD46, NDN, GFRA1, FAAP100, PSAT1, KBTBD13, TBC1D24, MDM2, BTG4,
RYR3, KCNQ5, GNB2, TUBA1A, NDUFAF1, TBX1, GBE1, UQCRFS1, ZBTB42, MAPT, SYNJ1, NRCAM, FOXC2, KLHL41, PTH1R, MAPK1, COL11A1, FCSK, UNC13A, DPF2, ZFP36L2, ALB, GUSB, RNU2-2, KCNH5,
BSND, PTRH2, AMER1, ACTB, HRAS, SPRED2, INPPL1, TMEM216, UFSP2, GPKOW, FANCB, ASXL2, BAZ1B, JUP, FASLG, CHRNE, FLT4, ASPRV1, MAFB, AGTR1, TMEM126B, FCGR3B, OCA2, ANKRD11, LAGE3,
GLDN, LORICRIN, PRPS1, NUP133, LIFR, DST, NECTIN1, FERMT1, CHD8, F8, BNC2, ADGRG6, LEMD2, ZIC2, UNC45B, B3GALT6, MEGF10, EEF1A2, NPC1, MYCN, PRDM5, MRPS16, SLC25A46, NEXMIF, LRP5,
ZIC3, GPI, HSD17B4, MYT1L, PIEZO1, NEK1, CSNK2A1, FLNA, TALDO1, RBPJ, TRPV4, KIDINS220, SZT2, PHOX2B, BUB3, HERC2, RAC2, DEF6, KAT6B, STAT2, NAA10, TSHR, GP1BA, GATA1, CHRNA1,
COL6A1, GINS3, ITPR1, ENPP1, NDUFS8, VPS13B, LAMB2, GALK1, SLC17A5, G6PC3, TWIST2, NDUFAF8, POMP, FANCG, GGCX, BRD4, KDM6B, GFM1, ATAD3A, FOXG1, PALB2, PPP3CA, PLEC, NELFA, DONSON,
MDGA2, RPS29, ELFN1, SMN1, NRTN, GTF2IRD2, KCNQ1, AGTPBP1, MAP2K1, ATP8B1, VANGL2, SCYL2, ERCC2, ATP7A, PIGY, CAMK2B, PIGQ, SNAPIN, FBXL4, ASNS, ITGB4, HYAL2, KIAA0586, VKORC1, TBX4,
SPEN, PREPL, AP1S2, IKZF1, SNAP25, QRSL1, CRKL, MYLK, PEX12, CA2, DCLRE1C, RNU4ATAC, C1QC, ATP6V1E1, HDAC8, PARS2, THOC2, STS, CDKN1C, EIF5A, RAPSN, CBL, RSPRY1, LONP1, NDUFB3,
PGAP2, NDUFA10, RIPK4, SOX18, RET, RHCE, SFXN4, RPL5, NDUFV2, NEU1, TWIST1, ERBB2, PRKAG2, CARS2, TUBA1C, PLAG1, OTUD5, CPSF3, TREM2, SMARCAD1, POR, FKBP14, FLNB, CFH, BCR,
BRCA2, DEPDC5, RPS24, EMILIN1, ASXL1, GRIP1, SLC26A2, ABCB4, NRAS, UGGT1, H4C3, IFT140, SV2A, KCNK3, GTF2I, CC2D2A, NODAL, PPP1R13L, RAF1, SLC13A1, MKS1, ERCC5, PRMT7, CALCRL, GABRG2,
SYT2, PTPN11, CELF2, YWHAG, RNF113A, LAMA5, SPOP, GABBR2, FAT4, PAFAH1B1, PEX16, LBR, STK11, RASA2, PDX1, GBA1, ALDH3A2, CHRND, ADA2, FH, SMG9, CDK13, AFF2, HIRA, RPS27,
FRA10AC1, NIPAL4, CRNKL1, ABCD4, NLRP3, PLOD1, BICD2, FGFR2, CDK19, CERT1, CYP11A1, TCF4, CLTC, AMOTL1, PUF60, FBN1, HEATR3, SOS1, DYNC2I1, TOR1A, NDUFAF5, ADNP, F2, PEX26, KIT,
SMARCD2, SLC1A2, B3GLCT, RPL35A, CFAP221, RRAGC, MCM10, MYH11, GLI3, SLC30A9, NOTCH1, FILIP1, PIGO, ATP1A3, CACNA1B, MT-ND3, DNMT3A, YARS1, EFEMP2, PEX19, TPM3, SEMA3D, ANO1, GRM7, MPLKIP,
CHUK, WNT4, TRA2B, SRSF1, KIF26A, DDX6, IGHMBP2, GLB1, CEP290, ABCA12, EXT2, GMPPB, ACTG2, ZIC1, TOP6BL, FLVCR2, IL2RG, DNAJC30, SOS2, MYD88, EDNRB, SEMA3E, ZNF808, DUOX2, KCNJ1,
HSPG2, MAGED2, TFAM, DIS3L2, SFTPB, TAF1, MUSK, SLC6A9, LIMK1, MYL9, CLCN7, OTX2, COL2A1, SMC3, EIF4H, RFWD3, RPGRIP1, ALDH7A1, CASP10, NAA20, MBTPS2, CHST3, DPH5, OCRL, NDUFA11,
NPHP3, NDUFV1, MPZ, IGF2, SDR9C7, AXIN1, PIGA, CHD7, RPS26, PACS2, RAG1, IFT56, SCN8A, PTCD3, TRIP13, AP3B2, NEK9, CNTN1, NDUFA6, ROBO1, FANCF, WDR62, SHH, TMEM67, PLVAP,
MYOD1, MAP3K20, MTM1, NDUFA9, FGF20, FAS, MYL2, TAF11, CTBP1, TRIP11, COL6A2, ABCD1, ERF, NDUFS3, AQP2, DPYSL5, CCBE1, CCDC174, AARS1, LRPPRC, QRICH1, EPG5, NUDCD3, FXR1, FUT8,
RBCK1, NPAP1, IARS2, KRAS, TAFAZZIN, HIVEP2, SLC2A1, RPS19, WDR83OS, DBR1, SCN3A, NDUFAF4, CSPP1, COG5, NUS1, SHQ1, ASCC1, FREM2, ITGA8, COL1A2, ZIC4, PEX1, ESAM, PEX10, HNRNPK,
COL12A1, KLHL40, HNF1B, FANCM, RPL18, PKHD1, RPS7, SCN5A, GON7, ALG1, CDON, STX1A, SLC26A3, PABPC1L, RPL11, SCN1A, RCC1, EPB41, SEC61A1, IL7R, LMOD3, ADA, CRB2, REL, SLC16A2,
SOX10, PIGG, SNRPB, SPTB, DSP, TMEM231, RAI1, MDFIC, KHDC3L, KLF1, CAPRIN1, B9D1, ZC4H2, DHRS3, MYL11, SPECC1L, ODC1, PACS1, MTO1, SLC3A1, CRPPA, OPA1, DYRK1A, RRAS, RRAS2,
CAPNS1, NDUFAF2, ALPK3, EGFR, ATP6V0A1, REC114, STRADA, PLD1, DOCK6, CPT2, SELENON, NUP88, RSPO2, KANK2, MGAT2, NSD2, PPFIA3, GJB2, EXOC3L2, RYR1, DISP1, AKT2, SETD1A, SNORD116-1, PSMB10,
PSEN1, FGF13, GAS1, LMOD1, RTL1, HIC1, BRIP1, IARS1, TM2D3, ACY1, SMC1A, SLC6A5, SMARCAL1, PHACTR1, WDR81, CTSA, MYMK, WNT7A, EEFSEC, NIPBL, CRLS1, PCGF2, RPL35, TRPV3, CACNA1A,
FANCD2, VPS33B, ARID2, CDC42BPB, WARS2, NUBPL, WNT9B, PPP2R5C, BNIP1, SKIC3, MYL1, MAMLD1, KIF5C, CLTCL1, FBXO43, HBA2, GREB1L, ADAMTS3, CLPB, IBA57, SOD1, CILK1, EBP, MAD2L2, FBXO22,
FLG, GP1BB, NDP, IPO8, EDN3, PEX3, TP53RK, NTRK2, TRAK1, RPS15A, GABRA5, ADAT3, SLC25A26, CREBBP, LIPN, ARVCF, BUD23, DOHH, MYH3, FZD4, HSPA9, GRN, ARHGAP31, FBXO28, RPL26,
CRELD1, NPHS1, ATP6V1A, NDUFB7, CHRNG, PMM2, CDKN2A, DTYMK, PGAP3, SLC31A1, SLC25A12, MED16, UBA5, EPHB4, LARS2, MYF6, HADHA, COL5A1, KDM2B, UBE2A, SARS2, EXTL3, RALGAPA1, HYMAI, COPB2,
IQCN, PHGDH, CACNA1D, LETM1, SMO, RAD21, RPS6KC1, SOX17, SNORD115-1, DYNC2LI1, TBL2, CORIN, MAP2K2, NEB, SLC25A24, SON, DNM1L, KCNQ1OT1, INSR, TMEM106B, ALG8, NSF, BIN1, DNA2, RFC2,
RPL27, NALCN, COQ4, PKLR, SMPD4, GNPTAB, IL6ST, NPC2, ALG12, PBX1, CACNA2D1, PIGW, STAG1, HELLPAR, SREBF1, NR1H4, PEX14, KRT1, COASY, ABCB11, PCDH12, SLX4, DOCK11, CARS1, ZNF699,
FLI1, RNU6ATAC, F13B, CAMKMT, WDR73, COL3A1, RNU4-2, VPS35L, PDHA1, BRCA1, TMEM70, RPL8, MCTP2, ZNF469, FZR1, VIPAS39, COG8, LTBP3, PWAR1, KIF20A, SLC35D1, ASAH1, HMGA2, RIT1, CD109,
PRDM13, RHAG, TRAIP, ITGB2, NDUFS6, ERGIC1, USP18, NDUFS7, SF3B4, MMACHC, MECOM, DOK7, FOXRED1, NKX2-5, GLI2, CHEK1, ITGA6, NEK8, LYN, GLRB, LSM7, TMEM107, PIGV, PAICS, TCTN3,
RPS28, HOXD13, GYPC, CYP4F22, TSFM, IL2RB, AHCY, MMADHC, SLC25A19
